# PMC8760734-12935 2022 2449 MOESM1 ESM.docx-2-KLF2 KLF2

Organism: Homo sapiens
Source: Enrichr library Rummagene transcription factors
Set type: gene sets mined from supplementary tables of open-access papers
Resource: https://rummagene.com/

Genes (14):
- KLF10 (KLF transcription factor 10)
- KLF11 (KLF transcription factor 11)
- KLF12 (KLF transcription factor 12)
- KLF13 (KLF transcription factor 13)
- KLF15 (KLF transcription factor 15)
- KLF16 (KLF transcription factor 16)
- KLF2 (KLF transcription factor 2)
- KLF3 (KLF transcription factor 3)
- KLF4 (KLF transcription factor 4)
- KLF5 (KLF transcription factor 5)
- KLF6 (KLF transcription factor 6)
- KLF7 (KLF transcription factor 7)
- KLF8 (KLF transcription factor 8)
- KLF9 (KLF transcription factor 9)

Study: PMC8760734
